Organism: Homo sapiens
Source: Harmonizome dataset GO Biological Process Annotations 2023
Set type: biological process
Association: gene-biological process associations from curated gene annotations
Measurement: association by literature curation

Genes (11):
ADAM8, DCSTAMP, DEF8, MC4R, PLEKHM1, PRKCA, SPP1, SYK, TMEM64, TNFRSF11A, TNFSF11

Gene set: positive regulation of bone resorption
Any process that activates or increases the frequency, rate or extent of bone resorption. (Gene Ontology, GO_0045780)
Link: http://amigo.geneontology.org/amigo/term/GO_0045780
